Organism: Rattus norvegicus
Source: miEAA, miRWalk GO mature

microRNAs (25):
- rno-miR-30b-5p
- rno-miR-182
- rno-miR-31a-5p
- rno-miR-30d-5p
- rno-miR-30c-5p
- rno-miR-146a-5p
- rno-miR-96-5p
- rno-miR-190a-5p
- rno-miR-1-3p
- rno-miR-34a-5p
- rno-miR-29a-3p
- rno-miR-206-3p
- rno-miR-338-3p
- rno-miR-18a-5p
- rno-miR-383-5p
- rno-miR-200c-3p
- rno-miR-30a-5p
- rno-miR-124-3p
- rno-miR-23b-3p
- rno-miR-429
- rno-miR-30e-5p
- rno-miR-200a-3p
- rno-miR-127-3p
- rno-miR-132-3p
- rno-miR-200b-3p

microRNA set: GO0003682 chromatin binding
